GO term: keratinocyte development
Species: Macaca mulatta
Database: Gene Ontology annotations
Description: The process whose specific outcome is the progression of a keratinocyte over time, from its formation to the mature structure.
Identifier: GO:0003334
Parent terms: is a epithelial cell development; part of keratinocyte differentiation
Child terms with annotated genes: corneocyte development (2)
Aspect: biological process
Evidence codes: IEA electronic annotation

Genes annotated directly: involved in, IEA (5):
EXPH5, IFT22, IFT27, KDF1, PLEC

Further genes annotated to more specific terms (2):
ABCA12 CDSN
